Organism: Mus musculus
Source: TFLink, small-scale evidence

Targets (15):
- Acvr1b (activin A receptor, type 1B): inferred by curator [TRED]; PMID 17202159
- Glb1 (galactosidase, beta 1): inferred by curator [TRRUST]; PMID 17306381, 29087512
- Col5a1 (collagen, type V, alpha 1): inferred by curator [TRED]; PMID 17202159
- Col1a1 (collagen, type I, alpha 1): inferred by curator [TRED]; PMID 17202159
- Nfkbia (nuclear factor of kappa light polypeptide gene enhancer in B cells inhibitor, alpha): inferred by curator [TRRUST]; PMID 29087512, 15788474
- Met (met proto-oncogene, receptor tyrosine kinase): inferred by curator [TRRUST]; PMID 29087512, 15339794
- Muc4 (mucin 4): inferred by curator [TRED]; PMID 17202159
- Acvr1 (activin A receptor, type 1): inferred by curator [TRRUST]; PMID 18762808, 29087512
- Sltm (SAFB-like, transcription modulator): inferred by curator [TRRUST]; PMID 29087512, 15339794
- Smad3 (SMAD family member 3): inferred by curator [TRRUST]; PMID 29087512, 19995910
- Vegfa (vascular endothelial growth factor A): inferred by curator [TRRUST]; PMID 17053163, 29087512
- Col1a2 (collagen, type I, alpha 2): inferred by curator [TRRUST]; PMID 16126788, 29087512
- Tnfsf13b (tumor necrosis factor (ligand) superfamily, member 13b): inferred by curator [TRRUST]; PMID 29087512, 18334541
- Col3a1 (collagen, type III, alpha 1): inferred by curator [TRED]; PMID 17202159
- Tgfb1 (transforming growth factor, beta 1): inferred by curator [TRRUST]; PMID 18762808, 29087512

Transcription factor: Smad7 (SMAD family member 7)
